neurodevelopmental disorder with microcephaly, cortical malformations, and spasticity
Homo sapiens, Rat Genome Database disease ontology annotations

An autosomal recessive intellectual developmental disorder characterized by developmental delay, microcephaly, impaired speech and ambulation, epilepsy, and cortical malformations, with a relatively wide spectrum of severity ranging from early death to intellectual disability with mild motor impairment, that has material basis in homozygous or compound heterozygous mutation in the TMX2 gene on chromosome 11q12.

Identifier: DOID:0070832
Synonyms: NEDMCMS; VANDERVORE-SCHOT SYNDROME
Parent terms: is a autosomal recessive intellectual developmental disorder; is a microcephaly; is a Muscle Spasticity
Evidence codes: IAGP association of genotype and phenotype

Genes annotated directly (1):
- TMX2 (thioredoxin related transmembrane protein 2): IAGP from OMIM
